# pericarditis

Organism: Danio rerio
Source: Alliance of Genome Resources disease annotations
Evidence codes: IEA electronic annotation

A pericardium disease that is characterized by an inflammation of the pericardium and has symptom chest pain.

Associated genes (2):
- prg4b (proteoglycan 4b): implicated via orthology, IEA based on PRG4 (Hsa)
- prg4a (proteoglycan 4a): implicated via orthology, IEA based on PRG4 (Hsa)

Identifier: DOID:1787
Synonyms: pleuropericarditis
Parent terms: is a pericardium disease
